Relations of Homo sapiens ZNF778 in curated interaction databases, through Pathway Commons

ZNF778 interacts with CYB5R2 (IntAct/BioGRID) [PMID 32296183]; EFEMP1 (BioGRID) [PMID 33961781]; KRTAP10-7 (IntAct/BioGRID) [PMID 25416956]; LRP4 (BioGRID) [PMID 33961781]; LTBP2 (BioGRID) [PMID 33961781]; SNX16 (BioGRID) [PMID 33961781]; SV2B (BioGRID) [PMID 33961781]; VCP (IntAct/BioGRID) [PMID 26496610]; VIRMA (BioGRID) [PMID 29507755].